Organism: Homo sapiens
Source: GTRD 20.06
Method: at least one ChIP-seq meta-cluster of the factor in the promoter, -1000 to +100 bp from the transcription start site

Bound genes (10):
- CNTNAP2 (contactin associated protein 2)
- WNT8A (Wnt family member 8A)
- VDAC1 (voltage dependent anion channel 1)
- TRBV7-4 (T cell receptor beta variable 7-4)
- SERP1 (stress associated endoplasmic reticulum protein 1)
- ENSG00000225760
- AC008608.2
- ENSG00000254929
- E2F3-IT1 (E2F3 intronic transcript 1)
- SUMO2P16 (SUMO2 pseudogene 16)

Factor: ZFP37 (ZFP37 zinc finger protein)
